Organism: Mus musculus
Source: RegNetwork

Targets (11):
Tfdp1 Rbm39 Trim24 Sirt2 Cers5 Trim28 Cers2 Nkx6-2 Crebbp Asb6 Zfp110

Regulator: Sertad1 (SERTA domain containing 1)
